negative regulation of lipid metabolic process
Homo sapiens, Harmonizome dataset GO Biological Process Annotations 2023

Any process that stops, prevents, or reduces the frequency, rate or extent of the chemical reactions and pathways involving lipids. (Gene Ontology, GO_0045833)

Link: http://amigo.geneontology.org/amigo/term/GO_0045833
Set type: biological process
Association: gene-biological process associations from curated gene annotations
Measurement: association by literature curation

Genes (27):
INS BSCL2 CIDEA APOA2 APOC3 ALK UGT1A8 HCAR2 APOC2 CCDC3 CIDEC GPER1 ADRA2A SREBF1 ASXL3 PPP2R5A APOD CEACAM1 APOC1 NCOR1 SLC22A13 IL1B ABCA2 PDE3B PRKAA1
UGT1A10 TNF
